synaptic vesicle endocytosis
Homo sapiens, Gene Ontology annotations

A vesicle-mediated transport process, in which the synaptic vesicle membrane constituents are retrieved from the presynaptic membrane on the axon terminal after neurotransmitter secretion by exocytosis. Synaptic vesicle endocytosis can occur via clathrin-dependent and clathrin-independent mechanisms.

Identifier: GO:0048488
Parent terms: is a presynaptic endocytosis; part of synaptic vesicle recycling
Child terms with annotated genes: synaptic vesicle budding from presynaptic endocytic zone membrane (10); synaptic vesicle uncoating (3); clathrin-dependent synaptic vesicle endocytosis (2)
Aspect: biological process
Evidence codes: IBA biological aspect of ancestor; IDA direct assay; IEA electronic annotation; IGI genetic interaction; IMP mutant phenotype; ISS sequence or structural similarity; NAS non-traceable author statement; TAS traceable author statement

Genes annotated directly (15):
- AP2B1 (adaptor related protein complex 2 subunit beta 1): involved in, IDA PMID:11102472; IMP PMID:11102472; IEA
- PACSIN1 (protein kinase C and casein kinase substrate in neurons 1): involved in, ISS; IEA
- VAMP2 (vesicle associated membrane protein 2): involved in, ISS
- CANX (calnexin): involved in, ISS; IEA
- FCHO2 (FCH and mu domain containing endocytic adaptor 2): involved in, IBA; IEA
- SYNJ1 (synaptojanin 1): involved in, IGI with UniProtKB:Q8CHC4 PMID:18093523; ISS; IBA
- STON2 (stonin 2): involved in, IGI with TOR1A PMID:21102408; IBA
- PIP5K1C (phosphatidylinositol-4-phosphate 5-kinase type 1 gamma): involved in, TAS PMID:19889969
- SNCA (synuclein alpha): involved in, ISS; IBA
- CDK5 (cyclin dependent kinase 5): involved in, TAS PMID:21473899
- AP2M1 (adaptor related protein complex 2 subunit mu 1): involved in, IDA PMID:11102472; IMP PMID:11102472; NAS PMID:11102472; IEA
- AP2S1 (adaptor related protein complex 2 subunit sigma 1): involved in, IDA PMID:11102472; IMP PMID:11102472; NAS PMID:11102472
- STX1A (syntaxin 1A): involved in, IDA PMID:26635000
- SYNJ2 (synaptojanin 2): involved in, IDA PMID:11498538; IMP PMID:11498538; NAS PMID:11498538; IBA
- SNCB (synuclein beta): involved in, IBA; IEA

Genes annotated directly: involved in, IEA (20):
SH3GL1, CAPN2, CTBP1, SCRIB, EPS15L1, AP3B2, ITSN1, AP3M2, CLTA, BIN1, RAB27B, DIAPH1, ARF6, CLTB, BTBD8, AP2A1, AP2A2, PIK3C3, DNM3, AP1G1

Genes annotated directly: involved in, IBA (7):
BLTP1, OPHN1, SNCG, AMPH, NLGN3, SH3GL2, STON1

Further genes annotated to more specific terms (10):
- DNM2 (dynamin 2)
- DNM1 (dynamin 1)
- AP3S2 (adaptor related protein complex 3 subunit sigma 2)
- DNAJC6 (DnaJ heat shock protein family (Hsp40) member C6)
- MX2 (MX dynamin like GTPase 2)
- MX1 (MX dynamin like GTPase 1)
- AP3D1 (adaptor related protein complex 3 subunit delta 1)
- ITSN2 (intersectin 2)
- AP3S1 (adaptor related protein complex 3 subunit sigma 1)
- GAK (cyclin G associated kinase)
